# monocarboxylic acid biosynthetic process

Organism: Pseudomonas aeruginosa PAO1
Source: Gene Ontology annotations
Aspect: biological process
Evidence codes: IEA electronic annotation

The chemical reactions and pathways resulting in the formation of monocarboxylic acids, any organic acid containing one carboxyl (-COOH) group.

Genes annotated directly: involved in, IEA (4):
- PA2402 (peptide synthase)
- pchE (dihydroaeruginoic acid synthetase)
- pchF (pyochelin synthetase)
- pvdL (peptide synthase)

Further genes annotated to more specific terms (71):
- speA
- bioA (adenosylmethionine--8-amino-7-oxononanoate aminotransferase BioA)
- bioD (ATP-dependent dethiobiotin synthetase BioD)
- PA0494 (acetyl-CoA carboxylase biotin carboxylase subunit)
- fabF1 (3-oxoacyl-ACP synthase)
- PA0503 (biotin synthesis protein BioC)
- mdcD (malonate decarboxylase subunit beta)
- fabB (3-oxoacyl-ACP synthase)
- PA1827 (short-chain dehydrogenase)
- fabG (3-oxoacyl-[acyl-carrier-protein] reductase FabG)
- PA5521 (short-chain dehydrogenase)
- fabI (NADH-dependent enoyl-ACP reductase)
- mdcC (malonate decarboxylase acyl carrier protein)
- PA3286 (3-oxoacyl-ACP synthase)
- PA0730 ((R)-3-hydroxydecanoyl-ACP:CoA transacylase)
- fabD (malonyl CoA-ACP transacylase)
- PA3302 (hypothetical protein)
- PA4162 (short-chain dehydrogenase)
- PA4805 (hypothetical protein)
- bioB (biotin synthase)
- PA5357 (hypothetical protein)
- PA5184 (chorismate mutase)
- pchA (salicylate biosynthesis isochorismate synthase)
- PA0221 (aminotransferase)
- PA1752 (2-dehydropantoate 2-reductase)
- PA4015 (hypothetical protein)
- PA0493 (acetyl-CoA carboxylase biotin carboxyl carrier protein subunit)
- PA0845 (neutral ceramidase)
- PA4872 (hypothetical protein)
- panC (pantoate--beta-alanine ligase)
- PA1400 (pyruvate carboxylase)
- accC (acetyl-CoA carboxylase biotin carboxylase subunit)
- accD (acetyl-CoA carboxylase carboxyltransferase subunit beta)
- PA5524 (short-chain dehydrogenase)
- PA1869 (acyl carrier protein)
- PA4353 (hypothetical protein)
- spuC (aminotransferase)
- PA4286 (hypothetical protein)
- PA4148 (short-chain dehydrogenase)
- PA0132 (beta alanine--pyruvate transaminase)
- accA (acetyl-CoA carboxylase carboxyltransferase subunit alpha)
- panD (aspartate alpha-decarboxylase)
- accB (acetyl-CoA carboxylase biotin carboxyl carrier protein subunit)
- rhlA (rhamnosyltransferase subunit A)
- plsX (phosphate acyltransferase)
- PA0242 (hypothetical protein)
- PA3334 (acyl carrier protein)
- PA2950 (reductase)
- fabA (3-hydroxydecanoyl-ACP dehydratase)
- PA2918 (short-chain dehydrogenase)
- PA4098 (short-chain dehydrogenase)
- pqsC (hypothetical protein)
- panB2
- PA5313 (omega amino acid--pyruvate transaminase)
- xylL (1,6-dihydroxycyclohexa-2,4-diene-1-carboxylate dehydrogenase)
- fabZ (3-hydroxyacyl-[acyl-carrier-protein] dehydratase FabZ)
- fabH
- bioF (8-amino-7-oxononanoate synthase)
- pabC (4-amino-4-deoxychorismate lyase)
- panE (2-dehydropantoate 2-reductase)
- pqsD (3-oxoacyl-ACP synthase)
- PA5436 (acetyl-CoA carboxylase subunit alpha)
- PA0214 (acyl transferase)
- PA1598 (3-methyl-2-oxobutanoate hydroxymethyltransferase)
- PA5174 (beta-ketoacyl synthase)
- acpP (acyl carrier protein)
- PA4788 (hypothetical protein)
- fabF2 (3-oxoacyl-ACP synthase)
- lipA (lactonizing lipase)
- PA0608 (phosphoglycolate phosphatase)
- pchB (isochorismate-pyruvate lyase)

Identifier: GO:0072330
Synonyms: monocarboxylic acid anabolism; monocarboxylic acid biosynthesis; monocarboxylic acid formation; monocarboxylic acid synthesis
Parent terms: is a monocarboxylic acid metabolic process; is a carboxylic acid biosynthetic process
Child terms with annotated genes: fatty acid biosynthetic process (45); 4-aminobenzoate biosynthetic process (1); biotin biosynthetic process (12); salicylic acid biosynthetic process (3); pantothenate biosynthetic process (6); pyruvate biosynthetic process (2); 3,4-dihydroxybenzoate biosynthetic process (1); glycolate biosynthetic process (1)
